neuropeptide Y receptor activity
Xenopus laevis, Gene Ontology annotations

Combining with neuropeptide Y to initiate a change in cell activity.

Identifier: GO:0004983
Parent terms: is a neuropeptide receptor activity
Aspect: molecular function
Evidence codes: IEA electronic annotation

Genes annotated directly: enables, IEA (16):
npy5r.S, npy2r.S, prokr1.L, gpr83.2.L, gpr83.L, npy5r.L, gpr83.2.S, XB996286.L, npy2r.L, qrfpr.S, prlhr.L, qrfpr.L, prokr1.S, XB982628.S, npy4r.S, npy4r.L
